Organism: Caenorhabditis elegans
Source: Alliance of Genome Resources disease annotations
Evidence codes: IEA electronic annotation

Associated genes (1):
- mgl-2 (G-protein coupled receptors family 3 profile domain-containing protein): implicated via orthology, IEA based on GRM1 (Hsa), Grm1 (Mmu)

Disease: autosomal recessive spinocerebellar ataxia 13
An autosomal recessive cerebellar ataxia that is characterized by delayed psychomotor development beginning in infancy and that has material basis in homozygous mutation in the GRM1 gene on chromosome 6q24.
Identifier: DOID:0080062
Synonyms: SCAR13
Parent terms: is a autosomal recessive cerebellar ataxia
